Trachypithecus poliocephalus: curated Gene Ontology annotations
Source: UniProt-GOA
Evidence codes: ISS sequence or structural similarity

NADH dehydrogenase (ubiquinone) activity (molecular function, GO:0008137)
- MT-ND4L (NADH-ubiquinone oxidoreductase chain 4L): enables, ISS

mitochondrial inner membrane (cellular component, GO:0005743)
- MT-ND4L: located in, ISS

respiratory chain complex I (cellular component, GO:0045271)
- MT-ND4L: part of, ISS
